spinocerebellar ataxia 29
Rattus norvegicus, Rat Genome Database disease ontology annotations

An autosomal dominant cerebellar ataxia that is characterized by progressive ataxia, intellectual disability, dysarthria and ophthalmoplegia, and has material basis in mutation in the ITPR1 gene.

Identifier: DOID:0050978
Synonyms: ACV; aplasia of cerebellar vermis; CEREBELLAR ATAXIA, CONGENITAL NONPROGRESSIVE, AUTOSOMAL DOMINANT; cerebellar ataxia, early-onset, nonprogressive; cerebellar vermis aplasia; CNPCA
Parent terms: is a autosomal dominant cerebellar ataxia
Evidence codes: ISO sequence orthology

Genes annotated directly (1):
- Itpr1 (inositol 1,4,5-trisphosphate receptor, type 1): ISO from OMIM; ISO from ClinVar PMID:10664581; ISO from CTD PMID:22986007
